Organism: Mus musculus
Source: miEAA, GO Annotations indirect mature

microRNAs (95):
mmu-miR-706, mmu-miR-5125, mmu-miR-467g, mmu-miR-509-5p, mmu-miR-26a-5p, mmu-miR-758-3p, mmu-miR-466l-5p, mmu-miR-17-5p, mmu-miR-297b-3p, mmu-miR-9-5p, mmu-miR-346-5p, mmu-miR-362-3p, mmu-miR-466n-3p, mmu-miR-717, mmu-miR-30e-5p, mmu-miR-34b-5p, mmu-miR-223-3p, mmu-miR-3090-3p, mmu-miR-3082-5p, mmu-miR-546, mmu-miR-146a-5p, mmu-miR-298-5p, mmu-miR-26b-5p, mmu-miR-150-5p, mmu-miR-3089-5p,
mmu-miR-665-3p, mmu-miR-29a-3p, mmu-miR-804, mmu-miR-1903, mmu-miR-3473d, mmu-miR-362-5p, mmu-miR-370-3p, mmu-miR-466a-3p, mmu-miR-101a-3p, mmu-miR-466i-3p, mmu-miR-466f-3p, mmu-miR-759, mmu-miR-190a-5p, mmu-miR-5127, mmu-miR-466d-3p, mmu-miR-669m-3p, mmu-miR-29b-3p, mmu-miR-3102-3p, mmu-miR-466i-5p, mmu-miR-375-3p, mmu-miR-5046, mmu-miR-876-5p, mmu-miR-129-5p, mmu-miR-297a-5p, mmu-miR-1929-5p,
mmu-miR-5113, mmu-miR-466e-3p, mmu-miR-3473c, mmu-miR-674-5p, mmu-miR-10a-5p, mmu-miR-1955-5p, mmu-miR-29c-3p, mmu-miR-139-5p, mmu-miR-3099-3p, mmu-miR-1199-5p, mmu-miR-124-3p, mmu-miR-466d-5p, mmu-miR-467f, mmu-miR-466q, mmu-let-7b-5p, mmu-miR-320-3p, mmu-miR-709, mmu-miR-24-3p, mmu-miR-129-2-3p, mmu-miR-450b-5p, mmu-miR-10b-5p, mmu-miR-363-5p, mmu-miR-122-5p, mmu-miR-3087-3p, mmu-miR-466k,
mmu-miR-5135, mmu-miR-1195, mmu-miR-339-5p, mmu-miR-7b-5p, mmu-miR-3110-5p, mmu-miR-19b-3p, mmu-miR-129-1-3p, mmu-miR-290a-5p, mmu-miR-503-5p, mmu-miR-541-5p, mmu-miR-3470b, mmu-miR-3097-3p, mmu-miR-329-3p, mmu-miR-669f-3p, mmu-miR-301b-3p, mmu-miR-292a-5p, mmu-miR-3097-5p, mmu-miR-324-3p, mmu-miR-654-3p, mmu-miR-664-3p

microRNA set: heme binding (GO:0020037)
